Gene set: MP:0008074 increased CD4-positive, alpha beta T cell number
Species: Mus musculus
Database: Enrichr library MGI Mammalian Phenotype 2017
Set type: genes associated with a phenotype

Genes (87):
Tgfb1, Spta1, Pdcd1lg2, Mpg, Il2rb, Trim30a, Ppm1d, Acsl3, Bach2, Rgs3, Irf1, Duoxa2, Arhgef1, Cog6, Akap9, S1pr1, Col10a1, HLA-A, Abcg1, HLA-DOA, Stk17b, CCL13, Il17ra, Tnfaip3, Nfkb2,
Runx1, Cd8a, Thbs1, Cbfb, Tnfrsf21, Itgal, Ptpn22, Sgpl1, Pepd, Blnk, Apoe, Npy1r, Pla2g2d, Havcr1, Scarf1, Usp42, Dnajc11, Rras, Foxp2, Il6st, Tap2, Slc39a3, Foxp3, Cd4, Ncoa3,
E2f1, Adrm1, Ccr7, Anpep, Il13ra1, Gmds, Pitx3, Ciita, Cd48, Syk, Lgals2, Mtor, Il2, Bhlhe40, Spns2, Jak3, Dusp4, Rel, Prkch, Prmt3, Nedd4, Cdkn2a, Chd2, Btk, Tnf,
Cdk6, Il10, Cd40lg, Usp11, Vtcn1, Cd59a, Lat, Pip4k2c, Pik3c2a, HLA-DQB1, ZNF266, Il15ra
